FOXP3
Homo sapiens, Enrichr library Transcription Factor PPIs

Set type: proteins that physically interact with the named protein or belong to its complex

Genes (350):
AAK1, AATF, ACACB, ACIN1, ACSL4, ADAR, ADD1, ADD3, ADSL, AHCTF1, ANAPC7, AP1B1, AP2A1, AP2B1, AP3S1, APLF, ARCN1, ARFGAP2, ARHGEF1, ARHGEF6, ARID1A, ARIH1, ARPC1B, ASH2L, ATAD5,
ATM, ATR, ATXN2, BABAM2, BAX, BAZ1A, BCL11B, BCL7A, BCL7C, BCLAF1, BOP1, BPTF, BRD7, CAD, CAMK2D, CBFB, CBX4, CCDC137, CCNB1, CCT4, CD2AP, CD2BP2, CDC5L, CDCA7L, CDK11B,
CDK6, CEBPZ, CENPQ, CHD1L, CHD4, CHD8, CKAP5, CLASP2, CLK3, CNN3, CNOT3, COIL, COPB1, COPB2, COPG2, CORO1A, CORO1C, CSE1L, CSNK1D, CUL3, DARS1, DBNL, DBT, DDX19A, DDX41,
DDX49, DDX51, DDX56, DERA, DHX30, DHX36, DHX37, DMAP1, DNAJB6, DNM1L, DNM2, DPF2, DPY30, DYNC1H1, DYNC1LI1, EIF2S2, EIF4G1, EIF4G3, ELF1, ELF4, EP300, ERCC3, ETV3, EXOSC1, EXOSC5,
EXOSC7, FAM76A, FASN, FBXO28, FEN1, FMNL1, FOXP1, FOXP4, FTSJ3, FYB1, FYTTD1, GAS2L3, GATA3, GATAD2A, GCN1, GIT2, GMPS, GNL2, GPATCH4, GSK3B, GSN, GSPT1, GTF2B, GTF2E1, GTF3C1,
GTF3C2, GTF3C5, GTPBP4, GTSE1, H1-0, H1-5, H2AX, HAUS4, HDAC1, HDAC2, HDAC3, HDAC4, HDAC7, HDAC9, HEATR1, HELZ, HK2, HNRNPL, IGF2BP3, IK, IKZF1, IKZF3, IKZF4, IMP4, INO80E,
INPP5D, INTS10, INTS3, INTS6, IQGAP1, IRF4, ISG20L2, KAT5, KAT8, KDM1A, KIF11, KIF20B, KIFC1, KPNA3, KRIT1, LAS1L, LAT, LCP1, LDLRAP1, LENG8, LIG3, LIMS1, LPXN, LRRC40, LUC7L,
MAD2L1, MAK16, MAP2K1, MAP2K2, MAP2K7, MAPRE2, MARK2, MAX, MBNL1, MCM10, MED15, MED19, MLLT10, MPHOSPH10, MSH6, MSL1, MYEF2, NACC1, NCAPG, NCAPG2, NCAPH2, NCKAP1L, NDE1, NFAT5, NFATC1,
NFATC2, NIBAN1, NKRF, NOC2L, NOC4L, NOL10, NOL12, NOP14, NOP53, NOSIP, NPM3, NR3C1, NSD2, NSD3, NUDT5, NUP155, NUP214, NUP88, NUSAP1, ORC1, ORC2, ORC3, PAICS, PARK7, PATZ1,
PDCD4, PDCD6IP, PFKFB3, PFKL, PHC2, PHF3, PLEC, PLK1, PLRG1, POLD1, POLR2A, PPIE, PPIG, PPIL2, PPP1R18, PPP2R5A, PRP4K, PRPF6, PRRC2A, PSME3, PWP2, RAC2, RAD21, RAD51, RANBP2,
RAP1A, RBBP5, RBM15, RBM19, RBM28, RBM34, RBM5, RBM8A, RBMX2, RCOR1, REL, RELA, REXO4, RIF1, RNPS1, RORC, RPA1, RPS19BP1, RPS6KA3, RRM2, RRP8, RRP9, RSBN1, RUNX1, SAP18,
SASH3, SCAF11, SEC13, SEC24C, SENP3, SF3A3, SGF29, SIPA1L1, SIRT7, SLTM, SLU7, SMARCA4, SMARCA5, SMARCC1, SMARCC2, SMARCE1, SMCHD1, SNRNP70, SNRPA, SP110, SP2, SPECC1, SRP72, SRRM1, SSBP3,
STAT3, STRAP, STRBP, SUGP1, SUZ12, TAF1, TAF6L, TBL1XR1, TBL3, TBP, TCF3, TDRD3, TENT2, TFIP11, THOC3, TIAL1, TLN1, TNPO1, TOP1, TOPBP1, TRAF3IP3, TRIM56, TSLIG3A, TSLIG3B, TSR1,
TUBA1C, TUBGCP2, TUBGCP3, UBA52, UBE2M, UFD1, USO1, UTP14A, UTP15, UTP3, VAV1, VCP, VEZF1, WAC, WDR3, WDR33, WDR36, WDR75, WDR76, WIZ, XAB2, YTHDF2, YY1, ZBTB33, ZCCHC8
